Xeroderma Pigmentosum
Homo sapiens, Enrichr library DisGeNET

Set type: genes associated with a disease
Resource: https://www.disgenet.org

Genes (100):
AKT1, ATF3, ATR, BIVM-ERCC5, BRAF, BRCA1, BRIP1, BTN2A2, CAT, CDK4, CDKN2A, CETN2, CHEK1, CRLF3, CSH1, CSH2, CSNK2A1, DDB2, DDX11, DECR1, ENDOV, ERCC1, ERCC2, ERCC3, ERCC4,
ERCC5, ERCC6, GPT, GSTM1, GTF2H1, GTF2H2, GTF2H3, GTF2H4, GTF2H5, HGF, HPGDS, HPRT1, HRAS, IRF9, KIT, LBR, LIG4, MAPK8, MEPE, MET, MT-TA, MYC, NPM1, NR1H2, NRAS,
ODC1, OGG1, PCNA, PDIK1L, PEDS1, PEDS1-UBE2V1, PGBD3, POLH, POLQ, PRKDC, PTAFR, PTCH1, PTEN, RAD23A, RECQL, RNF34, RNU1-1, RNU1-4, RNU2-1, RPA1, RREB1, RTEL1, SHH, SIRT1, SLX4,
SMO, ST13, STAT3, SYCP1, TALDO1, TDG, TIMM8A, TP53, TYMS, UBE2V1, USP7, VEPH1, WDR76, XPA, XPC, XRCC1, XRCC2, XRCC3, XRCC6P5, XYLT2, ZNF253, ZNF436, ZNF569, ZNF629, ZNF763
